DEAD/DEAH box helicase domain
Caenorhabditis elegans, WormEnrichr library InterPro Domains 2019

Set type: genes whose proteins contain a domain or belong to a family

Genes (19):
glh-1, snrp-200, glh-3, mtr-4, glh-2, glh-4, ddx-15, rde-12, inf-1, mog-1, hel-1, wrn-1, rha-2, him-6, ddx-35, laf-1, rha-1, cgh-1, polq-1
